microRNA set: Thrombocytosis
Species: Homo sapiens
Database: miEAA, HMDD precursor

microRNAs (2):
- hsa-mir-145
- hsa-mir-146a
